Organism: Homo sapiens
Source: Harmonizome dataset COMPARTMENTS Text-mining Protein Localization Evidence Scores 2025
Set type: cellular component
Association: protein-cellular component associations from automated text-mining of biomedical literature
Measurement: association by text-mining

Genes (599):
ELSPBP1, SPAM1, GLIPR1L1, ADAM7, CRISP1, ATP2B4, SEMG1, DCXR, CD9, TEX101, SEMG2, DEFB126, PIWIL4, PIWIL1, CRISP2, AKR1B1, ZPBP2, S100A9, CD52, WFDC9, TRDMT1, ZPBP, EDDM3B, SORD, RNASE10,
CRISP3, OR8U3, PRM2, ACRBP, CD63, CD81, ALDH6A1, GPX5, WFDC8, TGM4, BPNT1, DICER1, AKAP3, BLVRA, CLU, AKAP4, TEKT3, LCN6, EPPIN, DEFB119, SPACA7, IZUMO1, ACR, NSUN2, SPAG11B,
TSG101, RNASET2, CST8, LGALS3BP, KLKB1, PRSS21, PLCZ1, ECM1, ODF2, CD59, PATE4, AZGP1, PIR, OVCH2, MFGE8, SCP2D1, SLC2A14, PRRG3, ZP3, LDHC, BSPH1, PPFIA3, TCP11, TRPV6, CNOT6L,
GGACT, HYAL3, ADAM2, SPACA4, TXNDC8, GGT1, OVGP1, CCNYL1, ACP3, ACRV1, PAEP, ADAM28, TNP2, ANXA2, SULT1E1, AGO2, GGCX, DROSHA, TDRD1, SPINT4, PIWIL2, PGK2, PSPC1, ACTL7A, B4GALT1,
SPA17, NPC2, FAM3D, PRDX1, DNAH8, TSPAN1, B4GALT4, PTGDS, MMP1, FBF1, LCN8, LCN1, SLC26A8, ODF1, CUZD1, CABYR, HSPA2, LCN9, QSOX2, TRMT10A, DNMT1, ZBTB16, CST11, TBPL2, DNMT3L,
KRTAP5-4, ELOVL2, DNM1, PSMD7, DEFB121, DNMT3A, NXT2, AGFG1, SPACA1, SDCBP, EQTN, HENMT1, CD82, TSSK6, MSMB, FLOT1, LTF, CD55, DPP4, SFMBT2, KLK2, UPRT, HSP90B1, PLD6, DNAH17,
HSP90AA1, CATSPER2, DEFB131A, GAPDHS, DEFB116, DAZAP1, PRSS55, TERF1, CD48, RASSF8, CFTR, TGIF2, F11R, SERPINA5, RAB35, DNMT3B, LCNL1, UBE2B, CCT8, DLGAP2, GPX4, HSPA4, HSP90AB1, PLA2G2D, SLC13A2,
FN1, YBX1, GARIN1B, CRISPLD1, SETDB1, GGT7, TGFB1, FUCA2, SEC23IP, ZP2, TRIM43B, DDX25, ERVFRD-1, SPINK2, PSMA8, MEST, DEFB115, ANO1, ADAM18, GAPDH, PRNP, ERVW-1, SPATA31D1, CRISPLD2, SPANXB1,
AK1, AQP9, PSMA3, TSKS, DNM2, MOV10L1, BSG, CNDP2, PSME4, XPO5, CWH43, SLC30A4, PKDREJ, SDCBP2, NAPEPLD, RAB27A, LGALS3, CHGB, EGF, NIBAN2, CDYL, ENPP3, NASP, LY6K, TMEM95,
PROM2, CATSPER1, SRC, PLA2G3, GLIPR2, ERV3-1, PRKACG, VDAC2, PRKCA, PRKACB, JMJD1C, RAB5C, NR3C1, UBTFL1, RAB2A, RAB6B, CD151, IGF2, ADGRG2, ABCD2, CEACAM21, RPS28, CCT6B, HSPA1B, PUS7,
TEX13A, CAPZA3, LDHD, STRA8, CD244, PRDX4, CCNY, STX7, VDAC3, POTEF, LRRIQ1, PGC, ENKUR, FUCA1, ATP6V1B1, MUC15, CTCFL, CATSPERD, CD46, STX3, SPAG9, GPX3, DPY19L2, STXBP3, PSCA,
NDUFS1, GPX6, DEFB1, GPX8, NR1H3, GSTM3, PDCD6IP, GPX7, ARRDC1, H2BC1, SPMAP2, INS, SPATA46, KDM1A, STX8, GPX2, ADAM10, ENTREP2, PEBP4, CD44, PRDX5, RAB23, GNRH1, RASGRF1, KIF5B,
SPANXA1, HSPA8, OVOL1, EHMT1, EFL1, ANG, ARSA, YY2, WFDC2, MAN2B1, EHMT2, SLC26A2, MGP, IZUMO3, PTPN14, ALOX15, TMPRSS12, NUP210L, ERP29, CDK14, PEBP1, SPANXA2, SEC11A, POU5F1, FAM110A,
CLUL1, SOD1, CST9L, PRCP, ATP6V1G3, CATSPERB, PXDNL, PPP1R2, DEFB107A, PXDN, TET1, IQCF1, C4BPA, CTCF, DEFB124, COX6B1, DYNC1LI1, STX12, SLC26A3, LEP, DMRT1, DEFB118, EDDM3A, LCN12, DLL4,
ARRDC4, SLC49A3, MMP12, BTBD18, LRRC24, ZAN, PIWIL3, ATAT1, ZP4, OAZ3, DENND1B, H2AC20, H2AC19, ANXA1, SERPINA7, SEC23B, PI16, AP1S3, ZMYND15, COX6B2, IL6, DGKH, GSK3A, RAB24, ARHGEF37,
SUV39H2, SEC23A, RPS15, ABHD13, TSSK2, GPANK1, CCL20, HSPA1L, FSCB, RAB5B, TDRKH, CCDC18, KISS1, RAB13, ADCY10, ELAC2, ESR1, ACE, SPO11, CSF2, SEC24A, PCSK4, PPP2R2B, KMT5C, ANPEP,
SMPD2, PDCL2, CD4, TNP1, KMT2B, DEFB108B, AREG, BTBD2, PATE1, PTGES3, OLFM4, PDIA3, SERPINA3, MFAP3, SLC22A5, PGAP1, RAB7A, TDRD5, SPINK13, PEG3, RAB22A, NNAT, ENO1, DGCR8, GALNT6,
PDHX, SRGAP2B, PCBD1, GPC1, PARK7, PRL, CATSPERG, ANXA8L1, NT5E, PRDX2, DAZL, ZNF81, RAB9A, BDNF, ANKRD9, KLRK1, LRP8, PTEN, ATP5F1D, PDZK1, CST4, MYH9, SNRPN, CCR6, SPATA3,
ADAM20, SOFU1, AMH, PLPP1, DCST2, TBCB, TEKT1, EEF1G, CANX, SEPTIN12, UHRF1, AQP5, HNRNPA2B1, CTSF, RAB27B, RPS18, KLK14, ISG20L2, SPATA6, ELOVL5, TRH, FUS, EZH2, RAB8B, SLAMF1,
CASP3, DHRS7B, DPPA3, AZU1, SEC31A, CHMP5, TBC1D21, FHL5, PPP5C, ANXA5, STXBP2, DNAJC17, ATP1A4, MAGEB4, ANXA10, STX16, TAC4, ACTL9, PRSS37, OTOL1, ASTL, CST3, PLA2G10, AK7, BRDT,
HSPA4L, YWHAZ, UBE2K, ZNF608, VKORC1L1, HBEGF, CYP27C1, JADE3, PNLDC1, IL10, TF, DDX3Y, DEFB104A, RAB1A, TTC36, PPP3CC, SOHLH1, RAB11A, GDF9, CCT4, VTN, H2BC21, SPINK1, SLC9A3, KRT19,
CAV1, PPP1CC, FASLG, ABCA3, PCNX1, BRINP2, HSPA5, NTRK1, TXN2, PLA2G2A, E2F5, ARHGEF39, RSBN1, CCDC192, CSK, AHNAK2, CATSPERE, IFNG, RPS4Y2, CDK6, TSPAN18, ARF6, ZPR1, PFN1, MMP9,
DDX3X, RAB1B, BMP3, ZNHIT6, GTF3C4, RPAP3, ATP1B3, ACTRT2, SPAG8, GABRB1, TKTL1, SETDB2, PZP, CYP20A1, MYC, TP53, BLACAT1, BPY2B, BPY2C, ADGRB3, PDIA6, SDF4, OGT, ACTL7B, ACTRT1,
SIRT1, TGFB3, RSPH9, SLFN13, TESK2, KCTD9, PPP1R7, ADAM30, CDC42, MACO1, CRH, SIRT6, TAX1BP3, TSSK3, CNTNAP3, ATP12A, ATP4A, GK5, NOTCH1, RPL37, FBXO2, CYP2W1, AGO3, H3-3B

Gene list: Epididymosome
Link: http://amigo.geneontology.org/amigo/term/GO:0098875
